# DYNC1I2

Organism: Homo sapiens
Source: miEAA, NPInter mature

microRNAs (75):
hsa-miR-624-3p, hsa-miR-518c-3p, hsa-miR-520c-3p, hsa-miR-142-3p, hsa-miR-4298, hsa-miR-607, hsa-miR-520d-3p, hsa-miR-548u, hsa-miR-548g-3p, hsa-miR-320d, hsa-miR-520a-3p, hsa-miR-425-3p, hsa-miR-128-3p, hsa-miR-410-3p, hsa-miR-4255, hsa-miR-568, hsa-miR-320c, hsa-miR-106a-3p, hsa-miR-219a-1-3p, hsa-miR-340-3p, hsa-miR-558, hsa-miR-202-3p, hsa-miR-320b, hsa-miR-520b-3p, hsa-miR-320a-3p,
hsa-miR-17-3p, hsa-miR-590-3p, hsa-miR-22-3p, hsa-miR-382-3p, hsa-miR-362-3p, hsa-miR-518f-3p, hsa-miR-320e, hsa-miR-299-3p, hsa-miR-526b-3p, hsa-miR-199b-3p, hsa-miR-519c-3p, hsa-miR-520e-3p, hsa-miR-302d-3p, hsa-miR-3152-3p, hsa-miR-548b-3p, hsa-miR-3140-3p, hsa-miR-616-3p, hsa-miR-1228-3p, hsa-miR-34a-3p, hsa-miR-1284, hsa-miR-502-3p, hsa-miR-20a-3p, hsa-miR-570-3p, hsa-miR-199a-3p, hsa-miR-3133,
hsa-miR-373-3p, hsa-miR-3126-3p, hsa-miR-655-3p, hsa-miR-1323, hsa-miR-605-5p, hsa-miR-539-5p, hsa-miR-573, hsa-miR-371a-3p, hsa-miR-582-3p, hsa-miR-1183, hsa-miR-4272, hsa-miR-1302, hsa-miR-656-3p, hsa-miR-888-3p, hsa-miR-20b-3p, hsa-miR-586, hsa-miR-186-3p, hsa-miR-514a-3p, hsa-miR-4302, hsa-miR-139-3p, hsa-miR-106b-3p, hsa-miR-548o-3p, hsa-miR-514b-3p, hsa-miR-518d-3p, hsa-miR-93-3p
